GO term: positive regulation of transcription regulatory region DNA binding
Species: Gallus gallus
Database: Gene Ontology annotations
Description: Any process that activates or increases the frequency, rate or extent of transcription regulatory region DNA binding.
Identifier: GO:2000679
Parent terms: is a positive regulation of DNA binding; is a regulation of transcription regulatory region DNA binding
Aspect: biological process
Evidence codes: ISS sequence or structural similarity

Genes annotated directly (2):
- POU4F1 (POU class 4 homeobox 1): involved in, ISS
- GATA3 (GATA binding protein 3): involved in, ISS
